# Sertad3 (SERTA domain containing 3)

Organism: Mus musculus
Source: RegNetwork

Targets (1):
- Crebbp (CREB binding protein)
